GO term: 15-hydroxyprostaglandin-D dehydrogenase (NADP+) activity
Species: Sus scrofa
Database: Gene Ontology annotations
Description: Catalysis of the reaction: NADP+ + (5Z,13E)-(15S)-9-alpha,15-dihydroxy-11-oxoprosta-5,13-dienoate = NADPH + H+ + (5Z,13E)-9-alpha-hydroxy-11,15-dioxoprosta-5,13-dienoate.
Identifier: GO:0047020
Parent terms: is a oxidoreductase activity, acting on the CH-OH group of donors, NAD or NADP as acceptor
Aspect: molecular function
Evidence codes: EXP inferred from experiment; IEA electronic annotation

Genes annotated directly (1):
- CBR1 (carbonyl reductase 1): enables, EXP PMID:1597188; IEA

Genes annotated directly: enables, IEA (5):
LOC110256481 CBR3 LOC110256483 LOC100622246 LOC110256480
